# PMC6335421-41467 2018 8263 MOESM1 ESM.docx-1-BCL11B BCL11B

Organism: Homo sapiens
Source: Enrichr library Rummagene transcription factors
Set type: gene sets mined from supplementary tables of open-access papers
Resource: https://rummagene.com/

Genes (17):
- CBFB (core-binding factor subunit beta)
- CDC50A (cell division cycle 50 P4-ATPase accessory subunit A)
- CDKN2A (cyclin dependent kinase inhibitor 2A)
- CDKN2B (cyclin dependent kinase inhibitor 2B)
- DDX3X (DEAD-box helicase 3 X-linked)
- GNA13 (G protein subunit alpha 13)
- IDH1 (isocitrate dehydrogenase (NADP(+)) 1)
- JAK1 (Janus kinase 1)
- KRAS (KRas proto-oncogene, GTPase)
- MPL (MPL proto-oncogene, thrombopoietin receptor)
- NTRK3 (neurotrophic receptor tyrosine kinase 3)
- POU2F2 (POU class 2 homeobox 2)
- RBBP4 (RB binding protein 4, chromatin remodeling factor)
- SF3B1 (splicing factor 3b subunit 1)
- STAT3 (signal transducer and activator of transcription 3)
- TENT5C (terminal nucleotidyltransferase 5C)
- WT1 (WT1 transcription factor)

Study: PMC6335421
